Organism: Mus musculus
Source: Alliance of Genome Resources curated wild-type expression
Aspect: anatomical structure

Genes expressed here (29):
- Gad1 (glutamate decarboxylase 1): (TS26, RNA in situ) PMID:22627282
- Dmrtb1 (DMRT-like family B with proline-rich C-terminal, 1): (TS26, RNA in situ) PMID:41630050
- Adam11 (a disintegrin and metallopeptidase domain 11): (TS28, RNA in situ) PMID:12088751
- Fgf13 (fibroblast growth factor 13): (TS28, RNA in situ) PMID:10644718
- Ahi1 (Abelson helper integration site 1): (TS28, immunohistochemistry) PMID:18785627
- Tafa1 (TAFA chemokine like family member 1): (TS28, knock-in reporter) PMID:32123192
- Lhx2 (LIM homeobox protein 2): (TS27, RNA in situ) PMID:11306624; (TS24, RNA in situ) PMID:11306624; 1 more
- Med1 (mediator complex subunit 1): (TS28, RNA in situ) PMID:12270043
- Cdh12 (cadherin 12): (TS28, RNA in situ) PMID:20723620
- Prmt8 (protein arginine N-methyltransferase 8): (TS28, RNA in situ) PMID:17512914
- Neurog2 (neurogenin 2): (TS22, RNA in situ) PMID:11306624; (TS24, RNA in situ) PMID:11306624
- Slc29a4 (solute carrier family 29 (nucleoside transporters), member 4): (TS28, immunohistochemistry) PMID:17408864; (TS28, RNA in situ) PMID:17408864
- Sorcs3 (sortilin-related VPS10 domain containing receptor 3): (TS27, RNA in situ) PMID:24715575
- Gbx2 (gastrulation brain homeobox 2): (TS27, RNA in situ) PMID:11306624; (TS26, RNA in situ) PMID:10764649; 2 more
- Cntn5 (contactin 5): (TS28, immunohistochemistry) PMID:28346043; (TS28, RNA in situ) PMID:28346043
- Dixdc1 (DIX domain containing 1): (TS28, RNA in situ) PMID:15857680
- Epha4 (Eph receptor A4): (TS27, immunohistochemistry) PMID:14516691; (TS28, immunohistochemistry) PMID:14516691
- Lingo1 (leucine rich repeat and Ig domain containing 1): (TS24, immunohistochemistry) PMID:18186492; (TS27, immunohistochemistry) PMID:18186492; 1 more
- Rora (RAR-related orphan receptor alpha): (TS27, RNA in situ) PMID:12966220; (TS28, RNA in situ) PMID:12966220; 2 more
- Rorb (RAR-related orphan receptor beta): (TS28, RNA in situ) PMID:14966198; (TS27, RNA in situ) PMID:12966220
- Mapk10 (mitogen-activated protein kinase 10): (TS28, RNA in situ) PMID:8717339
- Plppr1 (phospholipid phosphatase related 1): (TS28, RNA in situ) PMID:16144631
- Flt3 (FMS-like tyrosine kinase 3): (TS28, RNA in situ) PMID:7917833
- Lsamp (limbic system-associated membrane protein): (TS28, knock-in reporter) PMID:24633737
- Cntn6 (contactin 6): (TS27, RNA in situ) PMID:10717476; (TS28, RNA in situ) PMID:10717476
- Nos1 (nitric oxide synthase 1, neuronal): (TS27, immunohistochemistry) PMID:22262671
- Lhx9 (LIM homeobox protein 9): (TS27, RNA in situ) PMID:11306624; (TS22, RNA in situ) PMID:11306624; 1 more
- Hapln4 (hyaluronan and proteoglycan link protein 4): (TS28, immunohistochemistry) PMID:14550776; (TS28, RNA in situ) PMID:14550776
- Slc6a4 (solute carrier family 6 (neurotransmitter transporter, serotonin), member 4): (TS28, immunohistochemistry) PMID:19625505

Structure: medial geniculate nucleus
Identifier: EMAPA:35546
Parent terms: is a thalamic nucleus; part of geniculate thalamic group
